generalized abnormality of skin
Homo sapiens, Harmonizome dataset HPO Gene-Disease Associations

An abnormality of the skin that is not localized to any one particular region. (Human Phenotype Ontology, HP_0011354)

Link: http://compbio.charite.de/hpoweb/showterm?id=HP:0011354
Set type: phenotype
Association: gene-phenotype associations by mapping disease genes to disease phenotypes
Measurement: association by data aggregation

Genes (954):
A2ML1, AAAS, AAGAB, ABCA1, ABCA12, ABCA4, ABCB11, ABCB4, ABCB6, ABCC2, ABCC6, ABCC9, ABCD1, ABCD3, ABHD5, ACP5, ACTC1, ACTN2, ACVRL1, ADA, ADA2, ADAM17, ADAMTS10, ADAMTS13, ADAMTS2,
ADAMTSL2, ADAR, AGA, AGPAT2, AGXT, AIP, AIRE, AK2, AKR1D1, AKT1, AKT2, AKT3, ALAD, ALAS2, ALDH18A1, ALDH1A1, ALDH2, ALDH3A2, ALDOA, ALDOB, ALMS1, ALOX12B, ALOXE3, AMACR, ANK1,
ANKRD26, ANOS1, ANTXR1, ANTXR2, AP1S1, AP3B1, APC, APCDD1, APOA1, APOE, AQP5, ARHGAP31, ARID1A, ARID1B, ARL2BP, ARL6, ARMC5, ARSL, ARVCF, ATL3, ATM, ATP2A2, ATP2C1, ATP6V0A2, ATP7A,
ATP8B1, ATR, ATRIP, ATRX, B3GALT6, B3GAT3, B4GALT7, BAAT, BAG3, BANF1, BAZ1B, BCL11A, BEST1, BLM, BLNK, BLOC1S3, BLOC1S6, BMPR2, BPGM, BRAF, BRCA2, BRIP1, BSCL2, BTD, BTK,
BUB1, BUB1B, BUB3, C1R, C2, C4A, C5, CA4, CACNA1F, CALR, CARD14, CARD9, CASP10, CASP8, CASR, CAV1, CAVIN1, CBS, CCBE1, CCM2, CCN2, CCR6, CD19, CD3G, CD79A,
CD79B, CD81, CD96, CDAN1, CDH3, CDHR1, CDIN1, CDK4, CDKL5, CDKN2A, CDKN2B, CDKN2D, CDSN, CEP126, CEP152, CEP57, CERKL, CERS3, CFAP418, CFI, CHD2, CHD7, CHKB, CHM, CHRNA7,
CHST14, CIDEC, CIITA, CLCN7, CLDN1, CLEC7A, CLIP2, CLRN1, CNGA1, CNGB1, COG6, COL14A1, COL17A1, COL1A1, COL1A2, COL3A1, COL4A5, COL5A1, COL5A2, COL6A1, COL6A2, COL6A3, COL7A1, COMT, COX4I2,
COX7B, CPAP, CPLANE1, CPOX, CR2, CRB1, CREBBP, CRX, CRYAB, CSRP3, CSTA, CTC1, CTLA4, CTNS, CTSA, CTSC, CUL4B, CYB5A, CYB5R3, CYBA, CYBB, CYLD, CYP11A1, CYP11B1, CYP4F22,
CYP7B1, DCLRE1C, DDB2, DDX11, DES, DGUOK, DHCR7, DHDDS, DHFR, DKC1, DMD, DNASE1L3, DOCK6, DOCK8, DOLK, DPAGT1, DPM1, DSC2, DSG1, DSG2, DSG4, DSP, DST, DTNBP1, DUSP6,
EBP, ECM1, EDA, EDAR, EDARADD, EDN3, EDNRB, EFEMP2, ELN, ELOVL4, ELP1, ENG, ENPP1, EOGT, EPG5, EPHX1, EPM2A, EPOR, ERCC1, ERCC2, ERCC3, ERCC4, ERCC5, ERCC6, ERCC8,
ERF, ETFA, ETFB, ETFDH, ETHE1, EXPH5, EXT1, EYS, EZH2, F12, F13A1, F13B, F2, F5, F8, FAM111B, FAM161A, FANCA, FANCB, FANCC, FANCD2, FANCE, FANCF, FANCG, FANCI,
FANCL, FANCM, FAS, FASLG, FAT4, FBLN5, FBN1, FECH, FERMT1, FERMT3, FEZF1, FGA, FGD1, FGF10, FGF17, FGF20, FGF3, FGF8, FGFR1, FGFR2, FGFR3, FH, FHL2, FIG4, FKBP10,
FKBP14, FKTN, FLG, FLNA, FLRT3, FLT4, FOS, FOXC1, FOXG1, FOXP3, FSCN2, FTO, FUCA1, G6PD, GABRD, GALE, GALK1, GATA1, GATA2, GATA3, GATAD1, GBA1, GDF2, GFI1B, GGCX,
GHR, GJA1, GJB2, GJB3, GJB4, GJB6, GJC2, GLA, GLB1, GLUL, GMPPA, GNA11, GNAQ, GNAS, GNPTAB, GNPTG, GORAB, GP1BA, GP1BB, GP6, GP9, GPI, GPR143, GSN, GTF2H5,
GTF2I, GTF2IRD1, GUCA1B, GUCY1A1, H6PD, HAMP, HBA1, HBA2, HBB, HBG1, HBG2, HCCS, HDAC4, HDAC6, HDAC8, HESX1, HFE, HGD, HIRA, HJV, HK1, HLA-B, HLA-DPB1, HLA-DQB1, HLA-DRA,
HLA-DRB1, HLCS, HMGA2, HOXA11, HPGD, HPS1, HPS4, HPS5, HPS6, HR, HRAS, HS6ST1, HSD11B1, HSD3B7, ICOS, IDH3B, IDUA, IFIH1, IFT43, IGHM, IGHV4-34, IGLL1, IKBKG, IL10, IL10RA,
IL12RB2, IL17F, IL17RA, IL17RD, IL1RN, IL23R, IL2RG, IL31RA, IL36RN, IL6, IL7R, IMPDH1, IMPG2, INSR, IRF5, ITGA2, ITGA2B, ITGA3, ITGA6, ITGB3, ITGB4, JAG1, JAK2, JUP, KANSL1,
KAT6B, KCNAB2, KIAA0319L, KIF11, KIF22, KISS1R, KIT, KITLG, KIZ, KLF1, KLHL7, KLLN, KRAS, KRT1, KRT10, KRT14, KRT16, KRT17, KRT18, KRT2, KRT5, KRT6A, KRT6B, KRT6C, KRT8,
KRT81, KRT83, KRT85, KRT86, KRT9, LAMA3, LAMA4, LAMB3, LAMC2, LAMTOR2, LBR, LDB3, LEMD3, LHCGR, LIFR, LIG4, LIMK1, LIPA, LIPH, LIPN, LMBRD1, LMNA, LMNB2, LORICRIN, LPAR6,
LPIN2, LPL, LRAT, LRBA, LRRC8A, LTBP2, LTBP4, LYST, LYZ, MAK, MANBA, MAP2K1, MAP2K2, MASP1, MASTL, MBTPS2, MC1R, MC2R, MCCC2, MCOLN1, MECP2, MED12, MEFV, MEGF8, MEIS2,
MEN1, MERTK, MFRP, MGP, MIF, MITF, MLH1, MLPH, MMACHC, MMADHC, MMP1, MMP14, MMP2, MNX1, MPL, MPST, MPV17, MRAP, MRPS16, MRPS22, MS4A1, MSH2, MSH6, MT-CO1, MT-CO2,
MT-CO3, MT-ND1, MT-ND4, MT-ND5, MT-ND6, MT-TF, MT-TH, MT-TL1, MT-TQ, MT-TS1, MT-TS2, MT-TW, MTAP, MVK, MYBPC3, MYD88, MYH6, MYH7, MYH9, MYO5A, MYPN, NAA10, NAGA, NBAS, NBEAL2,
NBN, NCF1, NCF2, NCF4, NCSTN, NDN, NECTIN1, NECTIN4, NEK2, NEU1, NEXN, NF1, NFIX, NFKB2, NHLRC1, NHP2, NIPAL4, NIPBL, NLRP1, NLRP12, NLRP3, NOD2, NOP10, NOTCH1, NOTCH2,
NOTCH3, NPC1, NPC2, NPR2, NR0B1, NR2E3, NRAS, NRL, NSD1, NSDHL, NSMF, NSUN2, NTNG1, NTRK1, OCA2, OCLN, OCRL, OFD1, ORAI1, OSMR, OTX2, P2RY12, PAH, PALB2, PANK2,
PAPSS2, PAX2, PAX3, PAX6, PAX8, PCARE, PCCA, PCCB, PCK1, PCNA, PCNT, PDE11A, PDE4D, PDE6A, PDE6B, PDE6G, PDE8B, PDGFB, PDGFRA, PDGFRB, PDSS1, PEPD, PEX1, PEX10, PEX11B,
PEX12, PEX13, PEX14, PEX16, PEX19, PEX2, PEX26, PEX3, PEX5, PEX6, PEX7, PFKM, PGM3, PHGDH, PHYH, PI3, PIEZO1, PIGA, PIGL, PIGT, PIK3CA, PIK3R1, PITX2, PKLR, PKP1,
PLAU, PLCG2, PLEC, PLIN1, PLN, PLOD1, PLOD3, PMM2, PMS2, PNPLA1, POLD1, POLE, POLH, POMGNT1, POMP, PORCN, POT1, POU1F1, PPARG, PPOX, PPP1R3A, PRCD, PRDM16, PRDM5, PRF1,
PRKACA, PRKAG2, PRKAR1A, PRKCD, PROC, PROK2, PROKR2, PROM1, PROS1, PRPF3, PRPF31, PRPF4, PRPF6, PRPF8, PRPH2, PRTN3, PSAT1, PSEN1, PSEN2, PSENEN, PSMB8, PSTPIP1, PTCH1, PTDSS1, PTEN,
PTF1A, PTPN11, PTPN22, PTPN3, PTPRC, PUS1, PYCR1, RAB27A, RAB3GAP1, RAB3GAP2, RAB40AL, RAD21, RAD51C, RAF1, RAG1, RAG2, RASA1, RBBP8, RBCK1, RBM20, RBM28, RBM8A, RBP3, RBPJ, RDH12,
RECQL4, RFC2, RFX5, RFXANK, RFXAP, RGR, RHAG, RHBDF2, RHO, RIN2, RIT1, RLBP1, RMRP, RNF168, RNU4ATAC, ROM1, RP1, RP2, RP9, RPE65, RPGR, RPL11, RPL15, RPL21, RPL26,
RPL35A, RPL5, RPS10, RPS17, RPS19, RPS24, RPS26, RPS29, RPS6KA3, RPS7, RSPO1, RTEL1, RUNX1, SAG, SAMHD1, SART3, SAT1, SBDS, SCARB2, SCN2A, SCN5A, SCN9A, SDHA, SDHB, SDHC,
SDHD, SEC23A, SEC23B, SEMA3A, SEMA4A, SEPTIN9, SERPINB7, SERPINF2, SERPING1, SETX, SF3B4, SFTPB, SFTPC, SGCD, SH2B3, SH3BP2, SH3PXD2B, SHOC2, SKI, SKIC3, SLC17A5, SLC20A2, SLC25A3, SLC26A2, SLC27A4,
SLC2A10, SLC2A2, SLC30A2, SLC37A4, SLC39A13, SLC39A4, SLC40A1, SLC45A2, SLC46A1, SLC4A1, SLC5A5, SLC6A19, SLC6A8, SLC7A14, SLC7A7, SLCO1B1, SLCO1B3, SLCO2A1, SLURP1, SLX4, SMAD3, SMAD4, SMARCA2, SMARCA4, SMARCAD1,
SMARCAL1, SMARCB1, SMARCE1, SMC1A, SMC3, SMPD1, SNAI2, SNAP29, SNRNP200, SNRPE, SNRPN, SNX10, SOS1, SOX10, SOX11, SOX18, SOX2, SOX3, SPATA7, SPINK5, SPRED1, SPRY4, SPTB, SRD5A3, ST14,
STAT1, STAT3, STAT4, STIM1, STING1, STK11, STS, SUMF1, SUOX, TACR3, TAFAZZIN, TALDO1, TAT, TBL2, TBX1, TBXAS1, TCAP, TCF3, TCF4, TCIRG1, TERC, TERT, TET2, TFAP2A, TFR2,
TGFB1, TGFB2, TGFBR1, TGFBR2, TGM1, TGM5, THPO, THRA, TINF2, TJP2, TLR4, TMC6, TMC8, TMPO, TNFRSF11B, TNFRSF13B, TNFRSF13C, TNFRSF1A, TNFSF11, TNFSF12, TNNC1, TNNI3, TNNT2, TNXB, TOPORS,
TP63, TPI1, TPM1, TRAF3IP2, TRAF6, TREX1, TRH, TRMU, TRPM1, TRPS1, TRPV3, TSC1, TSC2, TTC8, TTN, TUB, TUBGCP6, TULP1, TWIST2, TXNRD2, TYR, TYRP1, UBE2A, UBE3A, UBE3B,
UFD1, UGT1A1, UROD, UROS, USB1, USH2A, UTP4, UVSSA, VCL, VHL, VIPAS39, VPS13A, VPS33B, VWF, WAS, WDR11, WDR19, WIPF1, WNT10A, WNT4, WRAP53, WRN, XPA, XPC, ZAP70,
ZMPSTE24, ZNF469, ZNF513, ZNF750
